Organism: Rattus norvegicus
Source: Rat Genome Database disease ontology annotations
Evidence codes: ISO sequence orthology

Genes annotated directly (1):
- Trpv3 (transient receptor potential cation channel, subfamily V, member 3): ISO from OMIM; ISO from ClinVar PMID:22405088

Disease: autosomal dominant mutilating palmoplantar keratoderma with periorificial keratotic plaques
A mutilating palmoplantar keratoderma with periorificial keratotic plaques that has material basis in heterozygous mutation in the TRPV3 gene on chromosome 17p13.2.
Identifier: DOID:0112013
Synonyms: autosomal dominant Olmsted syndrome; mutilating palmoplantar keratoderma with periorificial keratotic plaques 1; OLMS1; Olmsted syndrome 1; PPKM1
Parent terms: is a autosomal dominant disease; is a mutilating palmoplantar keratoderma with periorificial keratotic plaques
